Organism: Homo sapiens
Source: miEAA, NPInter mature

microRNAs (7):
- hsa-miR-301b-3p
- hsa-miR-4295
- hsa-miR-138-2-3p
- hsa-miR-454-3p
- hsa-miR-433-3p
- hsa-miR-301a-3p
- hsa-miR-155-3p

microRNA set: CTD-2008L17.1
